primary hypoalphalipoproteinemia 1
Homo sapiens, DISEASES (Jensen lab), knowledge channel; confidence from 1 to 5

A hypolipoproteinemia that is characterized by low levels of high-density lipoprotein in the blood and that has material basis in heterozygous mutation in the ABC1 gene on chromosome 9q31, which is also the site of mutations causing Tangier disease.

Identifier: DOID:0080957
Synonyms: familial HDL deficiency; familial HDL lipoprotein deficiency disease; familial high density lipoprotein deficiency; familial high density lipoprotein deficiency disease; HDL deficiency, type 2; low serum HDL cholesterol
Parent terms: is a Hypoalphalipoproteinemias

Genes annotated directly (2):
- ABCA1 (ATP binding cassette subfamily A member 1): confidence 5, MedlinePlus
- APOA1 (apolipoprotein A1): confidence 5, MedlinePlus
